Compound: acetaldehyde
Species: Homo sapiens
Database: DSigDB
Evidence: text mining of abstracts

Genes named with it (115):
- ABCA1 (ATP binding cassette subfamily A member 1): PMID 24096871, 23905689, 24121342, 24121342, 23026831, 21771752
- ACOX1 (acyl-CoA oxidase 1): PMID 20177421, 23565746, 22335465, 23006907, 23263164, 23019336
- AKR1B1 (aldo-keto reductase family 1 member B): PMID 20625608, 21031316, 21329683, 23296804, 21604744, 23847486
- ALB (albumin): PMID 23732484, 24299224, 21147654, 23900904, 24481921, 22032494
- ALDH1A1 (aldehyde dehydrogenase 1 family member A1): PMID 24511023, 22280212, 22101256, 20889728, 21169504, 24865427
- ALDH1A2 (aldehyde dehydrogenase 1 family member A2): PMID 20522323, 24387105, 24594504, 21618588, 21618588, 24677340
- ALDH1A3 (aldehyde dehydrogenase 1 family member A3): PMID 20709019, 23250514, 22852552, 23295228, 22020955, 21436255
- ALDH1B1 (aldehyde dehydrogenase 1 family member B1): PMID 22922648, 24804381, 20632450, 23247008, 23247008, 21861333
- ALDH1L1 (aldehyde dehydrogenase 1 family member L1): PMID 22081012, 24895131, 19643682, 19965611, 23721920, 21215736
- ALDH3A1 (aldehyde dehydrogenase 3 family member A1): PMID 24444054, 24762960, 22544865, 22406320, 23250514, 23295228
- ALDH7A1 (aldehyde dehydrogenase 7 family member A1): PMID 22534193, 22712391, 20072603, 24762960, 22102032, 22852552
- AOX1 (aldehyde oxidase 1): PMID 21428696, 22705828, 22705828, 20177421, 23651075, 22335465
- ATP1B1 (ATPase Na+/K+ transporting subunit beta 1): PMID 22344969, 24924946, 24376541, 20809656, 22591285, 23341450
- ATP8A2 (ATPase phospholipid transporting 8A2): PMID 22617550, 24418719, 23591078, 23204454, 22474341, 21678425
- AURKB (aurora kinase B): PMID 23643085, 22323274, 24296279, 20967818, 23710287, 23318456
- BBS9 (Bardet-Biedl syndrome 9): PMID 23915388, 24015832, 20403631, 23097069, 22842342, 23561084
- BCL2 (BCL2 apoptosis regulator): PMID 21687930, 23163853, 21366344, 20594261, 24483236, 21854768
- C12orf57 (chromosome 12 open reading frame 57): PMID 22375885, 20163893, 23569796, 20479962, 19916543, 24780887
- CALCR (calcitonin receptor): PMID 23182742, 22130072, 20109516, 24688408, 22264757
- CASP3 (caspase 3): PMID 20361289, 24929045, 22811707, 24581246, 24581246, 23163853
- CASP9 (caspase 9): PMID 24929045, 24720789, 23535401, 20090911, 22841670
- CBL (Cbl proto-oncogene): PMID 21678425, 21704731, 22508505, 21436255, 22206977, 22496397
- CD44 (CD44 molecule (IN blood group)): PMID 20218958, 23197865, 25075094, 24596390, 23095512, 24392029
- CDH2 (cadherin 2): PMID 22080057, 22342303, 22342303, 24033729, 24392029, 24013232
- CDT1 (chromatin licensing and DNA replication factor 1): PMID 23017599, 23800365, 21166805, 21166805, 19857530, 24403071
- CEBPZ (CCAAT enhancer binding protein zeta): PMID 24373849, 23026831, 23026831, 21454544, 24224909, 24224909
- CFB (complement factor B): PMID 24445684, 20851417, 24548221, 22551057, 23213872, 23401147
- CROT (carnitine O-octanoyltransferase): PMID 20043999, 24038327, 23985073, 23698765, 22496397
- CSH1 (chorionic somatomammotropin hormone 1): PMID 21570914, 21811564, 22226696, 22902970, 20877144, 24674948
- CTSH (cathepsin H): PMID 20102230, 21854807, 24709083, 20405221, 22477194
- CXCR1 (C-X-C motif chemokine receptor 1): PMID 20000733, 21842908, 23614790, 21952829, 22589957, 21588295
- CYCS (cytochrome c, somatic): PMID 22043177, 20405221, 24907333, 23182742, 23535401, 20090911
- CYGB (cytoglobin): PMID 22782648, 20804723, 22856549, 21553396, 22934779, 24389420
- CYLD (CYLD lysine 63 deubiquitinase): PMID 21074380, 22197736, 23987334, 22200327, 24906732, 21212907
- CYP2B6 (cytochrome P450 family 2 subfamily B member 6): PMID 23205935, 21280577, 21080678, 24584631, 23801948, 22281497
- CYP2C8 (cytochrome P450 family 2 subfamily C member 8): PMID 22782648, 23352969, 20118189, 21542249, 20715111, 20364586
- DDR2 (discoidin domain receptor tyrosine kinase 2): PMID 20074593, 20204200, 22686585, 21561708, 24038327, 22615379
- DECR1 (2,4-dienoyl-CoA reductase 1): PMID 23082179, 21553396, 22558466, 24265029, 23302043, 20109439
- DLD (dihydrolipoamide dehydrogenase): PMID 24502590, 23721920, 22675424, 21678425, 24619504, 23219887
- DNER (delta/notch like EGF repeat containing): PMID 23757390, 20141214, 24191616, 24310906, 24435475, 20029915
- EGFR (epidermal growth factor receptor): PMID 21761266, 22689016, 22689016, 23641327, 24020587, 20884683
- EMCN (endomucin): PMID 20690544, 22885511, 24679150, 23631694, 24364043, 21807667
- EP300 (EP300 lysine acetyltransferase): PMID 22556178, 22731250, 24688408, 21876670, 21876670
- EPHB2 (EPH receptor B2): PMID 24075747, 23905689, 20506324, 21385609, 21474650
- ERBB2 (erb-b2 receptor tyrosine kinase 2): PMID 23017008, 24717024, 24391448, 21761266, 24992074, 22073001
- ESR1 (estrogen receptor 1): PMID 23077529, 21782022, 22689016, 23918300, 24983248, 23126574
- F3 (coagulation factor III, tissue factor): PMID 22266383, 24702242, 20095540, 20847004, 23631694, 20052741
- F9 (coagulation factor IX): PMID 22766639, 20196030, 24858133, 20714161, 21300059, 24218257
- GCH1 (GTP cyclohydrolase 1): PMID 20227323, 19882716, 21514317, 20729865, 24477836, 22546249
- GINS1 (GINS complex subunit 1): PMID 20090911, 22416729, 22589546, 24053512, 24559844
- GLI2 (GLI family zinc finger 2): PMID 24849683, 22295871, 21893678, 21454544, 23458894, 21878322
- GPX1 (glutathione peroxidase 1): PMID 24024339, 23943211, 21526390, 24296279, 20623749, 23553032
- GSTA4 (glutathione S-transferase alpha 4): PMID 21401344, 20150287, 20150287, 23726997, 24062247, 24062247
- GSTK1 (glutathione S-transferase kappa 1): PMID 21401344, 23200778, 23261526, 21411303, 23872024, 24559844
- HBB (hemoglobin subunit beta): PMID 24089215, 20602090, 24588059, 22388072, 21523859, 23197477
- HDAC2 (histone deacetylase 2): PMID 24895131, 22809229, 22809229, 21422596, 21422596, 22731250
- HEBP1 (heme binding protein 1): PMID 22705828, 23369219, 24075747, 24936438, 23825090, 24005795
- HMGN4 (high mobility group nucleosomal binding domain 4): PMID 21405119, 24410291, 24452293, 23442090, 24849727
- HMOX1 (heme oxygenase 1): PMID 21504135, 21238556, 21238556, 22634733, 22848562, 22848562
- HPD (4-hydroxyphenylpyruvate dioxygenase): PMID 24885162, 24134212, 22102032, 23391732, 21296885
- HSD17B1 (hydroxysteroid 17-beta dehydrogenase 1): PMID 20218958, 22142727, 20606680, 21484084, 23643085, 23197865
- HSD17B6 (hydroxysteroid 17-beta dehydrogenase 6): PMID 23213683, 20477767, 20477767, 21187698, 22353233, 22353233
- IL6 (interleukin 6): PMID 21056952, 20171758, 23519145, 24284960, 24492981, 24131174
- INS (insulin): PMID 20072915, 20808263, 22472358, 21375804, 20955755, 22872571
- ISYNA1 (inositol-3-phosphate synthase 1): PMID 21262340, 19590824, 23445942, 23690997, 21782933, 24062247
- LDHA (lactate dehydrogenase A): PMID 24889625, 21838591, 24681127, 24444448, 22821491, 22821491
- LYZ (lysozyme): PMID 22483893, 22483893, 21621257, 24875017, 21699141, 24507411
- MAOB (monoamine oxidase B): PMID 22827559, 24412580, 21238438, 21514317, 20729865, 22877852
- MAPK3 (mitogen-activated protein kinase 3): PMID 21782022, 23905689, 21504135, 24682220, 24754626, 24368668
- MMP1 (matrix metallopeptidase 1): PMID 23454057, 22404575, 20880187, 20880187, 23790863, 23790863
- MMP2 (matrix metallopeptidase 2): PMID 22405766, 23454057, 24695379, 23073200, 23073200, 22180353
- MPO (myeloperoxidase): PMID 25099132, 20932962, 20400181, 22437147, 22591285, 23980869
- MTR (5-methyltetrahydrofolate-homocysteine methyltransferase): PMID 24831349, 21081153, 24113583, 21823221, 21314187
- NDUFA5 (NADH:ubiquinone oxidoreductase subunit A5): PMID 23086958, 23225495, 22500901, 24832492, 23082179, 22579387
- NONO (non-POU domain containing octamer binding): PMID 24885162, 20350778, 22821491, 23220590, 22004471, 21678425
- OCLN (occludin): PMID 21262340, 23526996, 22563376, 24033729, 23064762, 21474650
- OPTN (optineurin): PMID 22608555, 21708112, 23594194, 23980869, 24581246, 20306188
- PAH (phenylalanine hydroxylase): PMID 23777868, 21175206, 22280527, 23647143, 22327442
- PDC (phosducin): PMID 21341803, 20099870, 21989637, 21126006, 23095993, 23423327
- PDXP (pyridoxal phosphatase): PMID 23039077, 24704447, 21827189, 21710479, 23957439, 21067170
- PHETA1 (PH domain containing endocytic trafficking adaptor 1): PMID 22985256, 23748089, 24734736, 24525041, 23975282, 19968989
- PLAU (plasminogen activator, urokinase): PMID 24061648, 22683455, 22683455, 20482506, 22507973, 23073200
- PMP2 (peripheral myelin protein 2): PMID 22699705, 20334442, 22890749, 23203130, 20155960, 23569796
- POLD4 (DNA polymerase delta 4, accessory subunit): PMID 20177421, 23905689, 23645009, 23026831, 21812108, 21238556
- POMC (proopiomelanocortin): PMID 24146662, 21784075, 20102575, 20417636, 20417636, 20417636
- PRDX1 (peroxiredoxin 1): PMID 19731376, 20388487, 21812108, 24688408, 24913014
- PRRT2 (proline rich transmembrane protein 2): PMID 22761303, 21428986, 23519123, 21958604, 24746671
- PRSS3 (serine protease 3): PMID 24275562, 19862512, 21320498, 21509952, 20602090, 21142195
- PSMA7 (proteasome 20S subunit alpha 7): PMID 23401147, 24389420, 24750618, 24188837, 23307609
- PTGS1 (prostaglandin-endoperoxide synthase 1): PMID 23384979, 24953043, 19454555, 22513397, 22513397, 23321929
- PVALB (parvalbumin): PMID 22742764, 20211247, 20424874, 21683568, 23285685
- RGS6 (regulator of G protein signaling 6): PMID 21904640, 22729542, 20620151, 23296511, 23009681, 24756028
- RHO (rhodopsin): PMID 23879554, 21169504, 22198730, 22198730, 22198730, 22577078
- RHOD (ras homolog family member D): PMID 21952829, 21398289, 22428905, 21893678, 22621924, 21447403
- RNASEH2A (ribonuclease H2 subunit A): PMID 23710287, 23458894, 24070736, 20653974, 21385609, 19165599
- ROS1 (ROS proto-oncogene 1, receptor tyrosine kinase): PMID 24004461, 24988301, 22001351, 21265805, 22898049, 23645009
- SLC25A16 (solute carrier family 25 member 16): PMID 24531402, 24522984, 24567142, 22102032, 20053444, 21999226
- SLC25A20 (solute carrier family 25 member 20): PMID 22742764, 19693664, 22731626, 23352848, 20109516, 24705155
- SLC26A1 (solute carrier family 26 member 1): PMID 23825090, 24005795, 24005795, 22496397, 22496397
- SLC52A2 (solute carrier family 52 member 2): PMID 22924757, 21761939, 22963766, 23307609, 22130072, 22950880
- SLC7A1 (solute carrier family 7 member 1): PMID 23801947, 22138010, 22919469, 23847486, 22159996, 23785319
- SOD1 (superoxide dismutase 1): PMID 23943211, 21939211, 24704447, 20547358, 23553032, 23385476
- SPARC (secreted protein acidic and cysteine rich): PMID 23161629, 23211821, 23296605, 22477194, 24373849, 23763305
- STAT3 (signal transducer and activator of transcription 3): PMID 24652403, 24267900, 24492981, 24492981, 24392029
- TAS2R62P (taste 2 receptor member 62, pseudogene): PMID 22223588, 21919919, 23019336, 24200853, 23318456, 24509930
- TJP1 (tight junction protein 1): PMID 23526996, 22563376, 24033729, 23064762, 21474650
- TLR4 (toll like receptor 4): PMID 24060765, 24067254, 24067254, 24432383, 24432383
- TNF (tumor necrosis factor): PMID 21056952, 20171758, 20853454, 20853454, 24855832, 20150287
- TP53 (tumor protein p53): PMID 21601984, 19731376, 19944185, 19857530, 19857530, 23042304
- TRAPPC9 (trafficking protein particle complex subunit 9): PMID 21539904, 22746209, 23554110, 20479962, 23746412, 24444919
- TSPAN1 (tetraspanin 1): PMID 21806944, 22776642, 22776642, 24151610, 24151610
- TUBE1 (tubulin epsilon 1): PMID 20415434, 23153810, 24252586, 19890673, 22705644, 22172804
- TXN (thioredoxin): PMID 24156314, 24138115, 24138115, 24157358, 24936438, 21812108
- VIM (vimentin): PMID 20673028, 20522323, 22342303, 24392029, 23460857
- XDH (xanthine dehydrogenase): PMID 21972782, 21069144, 20211247, 22495427, 23263164, 23019336
